# checkpoint clamp complex

Organism: Canis lupus familiaris
Source: Gene Ontology annotations
Aspect: cellular component
Evidence codes: IBA biological aspect of ancestor; IEA electronic annotation

Conserved heterotrimeric complex of PCNA-like proteins that is loaded onto DNA at sites of DNA damage.

Genes annotated directly (4):
- HUS1 (HUS1 checkpoint clamp component): part of, IEA
- RAD1 (RAD1 checkpoint DNA exonuclease): part of, IBA; IEA
- RAD9A (RAD9 checkpoint clamp component A): part of, IEA; IBA
- LOC119877459 (checkpoint protein HUS1): part of, IEA

Identifier: GO:0030896
Synonyms: CCC; Rad9-Hus1-Rad1 (9-1-1) clamp complex
Parent terms: is a nuclear protein-containing complex; part of condensed nuclear chromosome
